Organism: Homo sapiens
Source: miEAA, NPInter mature

microRNAs (15):
hsa-miR-4306, hsa-miR-23b-3p, hsa-miR-532-3p, hsa-miR-378c, hsa-miR-181b-3p, hsa-miR-23a-3p, hsa-miR-346, hsa-miR-378a-5p, hsa-miR-4644, hsa-miR-23c, hsa-miR-4262, hsa-miR-187-3p, hsa-miR-185-3p, hsa-miR-455-3p, hsa-miR-130a-3p

microRNA set: NONHSAG037496
